TCF23 (transcription factor 23)
Homo sapiens, ChEA3 tissue library, skin

Content: genes co-expressed with the factor in samples of this tissue

Co-expressed genes (300):
MEFV, HAMP, FRRS1L, ATP1A4, NPFFR1, AC110926.4, FCAR, NLRP12, ABHD1, CEACAM22P, BCL2L15, C5AR2, ZNF556, MRPS17P1, IZUMO2, CRX, SLC26A8, PSPN, MORN3, PDCD6IPP2, MOBP, SPIB, CYP1A2, CA5A, CTD-2521M24.4,
YWHAQP5, AC016712.1, SAG, ZNF713, SCIMP, MYT1L, CFAP97D1, RP11-586D19.1, ZNF382, TPTE2P2, NCMAP, FFAR4, ZBTB8B, ADGRD2, TERB1, CCDC198, RP11-307A17.2, DGKB, BEND2, CTRC, SLC28A2, SCN3B, MTFMT, PDE4C, RHBG,
F2RL3, TSLIG3C, AP006285.1, AP006285.2, RP11-44F14.1, CMB9-22P13.1, RP5-1000K24.2, SVOP, CATSPERG, TMEM266, CDC20B, ASB18, PRR19, CLNK, ZNF665, KCNG4, TMEM213, SLC52A1, CTC-281F24.3, HCAR1, PDZD7, MTCO1P25, KLB, PTCHD1, RP11-566K19.12,
OR51E2, WDR31, LINC03042, SULT2A1, PLEKHD1, SMIM31, SYT5, CYP3A43, CIMIP5, AC073065.3, PTGES3L, SLC36A2, ANKRD62, DACT3, ZNF554, RP11-624J6.2, TRIM73, RP11-58E21.1, CFAP74, ZNF793, NUGGC, ZNF169, ACOXL, RPS6P20, AC156455.2,
SRARP, LILRA2, RP11-804M7.1, STMND1, IYD, RP11-169L17.3, AGXT, AC009967.3, KIR3DX1, CABP4, PLA2G2C, PPP5D1P, GEMIN6, ZNF835, TMEM105, DNAJC5B, ZNF383, IL12RB1, POLN, KCNK3, USHBP1, RP11-809N15.3, TMEM145, VSIG1, GPR82,
RP11-77H9.1, ZNF785, IZUMO1, RP11-270M14.1, LGSN, GP2, RP11-229P13.2, RP11-124D2.7, ACBD7, LRRD1, RP11-583F2.1, FCRL2, PRLHR, GRM6, MDS2, MSANTD1, DAND5, CHST6, RP11-15G8.1, FAM227A, ZIM3, ZNF674, KCTD19, ABCC6, SLC13A5,
WNT9B, CTCFL, VENTXP4, NMNAT1, C2orf92, RP11-1016B18.1, TLR10, SLC11A1, C2orf81, AC111200.2, KCNA7, HMGB1P39, A1BG, C1orf167, HRH4, ADRA1A, RP11-153I24.5, ZNF774, EXD1, TMEM78, ZNF843, DFFB, AC074019.2, KIF6, LRRC74B,
LILRA6, DIRAS2, CTB-134H23.3, PNLIPRP1, FRMPD3, NR5A2, CD300LG, CCDC62, FAM153CP, BRDT, RP11-310N16.1, ST18, RASGRP3, LPO, LY9, CFAP92, PKD1L2, ELOCP33, FBXL18, RBM22P2, SPMIP5, AARD, PRSS40A, PRR27, BNIP3P28,
FAM186A, STRC, ACTG1P9, SV2C, RP11-339B9.1, GFI1B, AP4S1, AC005176.2, TTC16, MAST1, TMEM130, CHRNA7, OLA1P2, ONECUT3, HMGB1P8, RP11-231P20.2, TLCD3B, ZNF385C, CHRNB4, PCDHGA8, AGBL4, RP11-346I3.2, PRND, ADAM29, NIBAN3,
CDH7, DOCK8-AS1, CATIP, RP11-286N22.8, FBXW10, ZNF620, MTND4P30, HAP1, SLAMF6, ATP6V0D2, CYP17A1, ARL11, RP11-617J18.1, MYCBPAP, ZNF829, WDR97, RP11-347C12.3, ZNF396, RP11-2I17.1, CDH18, CIBAR1P2, TMPRSS11BNL, CDH17, MKRN9P, RPLP0P2,
GOLGA6L22, ACSL6, ZNF716, FFAR2, IAPP, CCNB3P1, FAM221A, BTNL9, CREG2, WBP2NL, AC005281.1, NKAP, ZNF660, LILRB1, P2RX5-TAX1BP3, CCDC27, NOTO, RP11-52B19.10, RHEX, RP11-111M22.2, SLC19A4P, RPL21P135, SLC19A3, RP11-365F18.3, SLC36A3,
RP1-217P22.2, ART4, ZNF969P, POU5F1B, NPAP1, SIGLEC11, TVP23C, AMD1P4, GALR1, AC019109.1, MRO, FAM9C, CTB-167G5.6, SCN11A, ZKSCAN3, ADGRG2, ZIK1P1, GSTT4, DHODH, TBXA2R, KBTBD12, NOS2P3, DMC1, ZNF19, CASP16P
